GO term: rRNA modification
Species: Gallus gallus
Database: Gene Ontology annotations
Description: The covalent alteration of one or more nucleotides within an rRNA molecule to produce an rRNA molecule with a sequence that differs from that coded genetically.
Identifier: GO:0000154
Parent terms: is a rRNA processing; is a RNA modification
Child terms with annotated genes: rRNA pseudouridine synthesis (5); rRNA methylation (16); rRNA acetylation (1)
Aspect: biological process
Evidence codes: IBA biological aspect of ancestor; IEA electronic annotation

Genes annotated directly (1):
- MRM1 (mitochondrial rRNA methyltransferase 1): involved in, IBA

Genes annotated directly: involved in, IEA (5):
DIMT1, METTL25B, NAT10, TFB1M, TFB2M

Further genes annotated to more specific terms (17):
DKC1, EMG1, FDXACB1, FTSJ3, METTL15, MRM2, MRM3, NOP2, NSUN4, NSUN5, RPUSD1, RPUSD2, RPUSD4, SPOUT1, TSR3, WBSCR22, ZCCHC4
